IolR / MelR – Inositol, Melibiose, and Acetoin iModulon
Bacillus subtilis 168, iModulonDB, dataset nicolas

Regulator: [IolR]  or  [MelR]  or  [AcoR]
Function: Uptake and utilization of inositol, melibiose/raffinose, and acetoin
Category: Multi-Purpose
Overlap with the known regulon: precision 90%, recall 93%
Method: independent component analysis of an RNA expression compendium
Expression variance explained: 0.62%

Member genes:
- S222 (new_676139_676441): 5'UTR of iolT
- iolT (BSU_06230): major transporter for inositol [Intracellular trafficking and secretion]
- acoA (BSU_08060): acetoin dehydrogenase E1 component (TPP-dependent alpha subunit) [Energy production and conversion]
- acoB (BSU_08070): acetoin dehydrogenase E1 component (TPP-dependent beta subunit) [Energy production and conversion]
- acoC (BSU_08080): acetoin dehydrogenase E2 component (dihydrolipoamide acetyltransferase) [Energy production and conversion]
- acoL (BSU_08090): acetoin dehydrogenase E3 component (dihydrolipoamide dehydrogenase) [Energy production and conversion]
- yojB (BSU_19510): unknown
- yojA (BSU_19520): unknown [Amino acid transport and metabolism]
- S753 (new_2126442_2126548): 5'UTR of yodA
- melR (BSU_30260): transcriptional regulator ([SW|LacI family]) [Transcription]
- melE (BSU_30270): [SW|ABC transporter] (binding protein) [Carbohydrate transport and metabolism]
- melD (BSU_30280): [SW|ABC transporter] (permease) [Inorganic ion transport and metabolism]
- melC (BSU_30290): sugar [SW|ABC transporter] [Inorganic ion transport and metabolism]
- melA (BSU_30300): alpha-galactosidase [Carbohydrate transport and metabolism]
- iolJ (BSU_39670): 2-deoxy-5-keto-gluconic acid-6-phosphate aldolase, formation of dihydroxyacetone phosphate and malonic semialdehyde (6th reaction) [Nucleotide transport and metabolism]
- iolI (BSU_39680): inosose isomerase, converts 2KMI to 1-keto-D-chiro-inositol [Carbohydrate transport and metabolism]
- S1524 (new_4074811_4074895_c): intergenic region
- iolH (BSU_39690): unknown [Carbohydrate transport and metabolism]
- iolG (BSU_39700): inositol 2-dehydrogenase [Function unknown]
- iolF (BSU_39710): D-chiro-inositol transport protein [Amino acid transport and metabolism]
- iolE (BSU_39720): 2-keto-myo-inositol dehydratase, dehydration of 2-keto-myo-inositol (2nd reaction) [Carbohydrate transport and metabolism]
- iolD (BSU_39730): formation of 5-deoxy-D-glucuronic acid (3rd reaction) [Amino acid transport and metabolism]
- iolC (BSU_39740): formation of 2-deoxy-5-keto-gluconic acid-6-phosphate (5th reaction) [Carbohydrate transport and metabolism]
- iolB (BSU_39750): formation of 2-deoxy-5-keto-gluconic acid (4th reaction) [Carbohydrate transport and metabolism]
- S1525 (new_4082846_4082919_c): intergenic region
- iolA (BSU_39760): methylmalonate-semialdehyde dehydrogenase (acylating)
- S1526 (new_4084384_4084588_c): 5'UTR of iolA
- S1528 (new_4084590_4084742_c): 5'UTR of iolA
- iolR (BSU_39770): transcriptional repressor [Transcription]
